# congenital muscular dystrophy

Organism: Xenopus tropicalis
Source: Alliance of Genome Resources disease annotations
Evidence codes: IEA electronic annotation

A muscular dystrophy that is characterized by diminished muscle tone (hypotonia), progressive muscle weakness and degeneration (atrophy), abnormally fixed joints, spinal rigidity, and delays in reaching motor milestones such as sitting or standing unassisted.

Associated genes (7):
- lmnb3 (lamin B3): implicated via orthology, IEA based on lmn-1 (Cel)
- lmnb2 (lamin B2): implicated via orthology, IEA based on lmn-1 (Cel)
- gosr2 (golgi SNAP receptor complex member 2): implicated via orthology, IEA based on GOSR2 (Hsa)
- dync2h1 (dynein, cytoplasmic 2, heavy chain 1): implicated via orthology, IEA based on DYN1 (Sce)
- lmna (lamin A/C): implicated via orthology, IEA based on lmn-1 (Cel)
- lmnb1 (lamin B1): implicated via orthology, IEA based on lmn-1 (Cel)
- col6a3 (collagen type VI alpha 3 chain): implicated via orthology, IEA based on Col6a3 (Mmu)

Further genes annotated to more specific terms (26):
b3galnt2, b4gat1, bet1, bet1.2, chkb, col12a1, col4a1, col6a2, crppa, dag1, dok7, dpm3, fkrp, fktn, gmppb, inpp5k, itga7, lama2, large1, pomgnt1, pomgnt2, pomk, pomt1, pomt2, rxylt1,
selenon

Identifier: DOID:0050557
Synonyms: CMD
Parent terms: is a physical disorder; is a muscular dystrophy
Child terms with annotated genes: Walker-Warburg syndrome (15); congenital muscular dystrophy with rapid progression (2); congenital muscular dystrophy with cataracts and intellectual disability (1); megaconial type congenital muscular dystrophy (1); rigid spine muscular dystrophy 1 (1); congenital merosin-deficient muscular dystrophy 1A (1); congenital muscular dystrophy due to integrin alpha-7 deficiency (1); congenital muscular dystrophy due to LMNA mutation (4); congenital myasthenic syndrome 10 (1); muscular dystrophy-dystroglycanopathy (16); Collagen VI-related Myopathy (3)
